infantile cerebellar-retinal degeneration
Rattus norvegicus, Alliance of Genome Resources disease annotations

A neurodegenerative disease that is characterized by onset between ages 2 and 6 months of truncal hypotonia, athetosis, seizures, and ophthalmologic abnormalities, particularly optic atrophy and retinal degeneration.

Identifier: DOID:0050883
Synonyms: ICRD
Parent terms: is a autosomal recessive disease; is a optic atrophy; is a retinal degeneration; is a Psychomotor Disorders; is a Athetosis; is a primary cerebellar degeneration
Evidence codes: IEA electronic annotation

Associated genes (1):
- Aco2 (aconitase 2): implicated via orthology, IEA based on ACO2 (Hsa), mAcon1 (Dme)
